obesity
Drosophila melanogaster, Alliance of Genome Resources disease annotations

An overnutrition that is characterized by excess body fat, traditionally defined as an elevated ratio of weight to height (specifically 30 kilograms per meter squared), has material basis in a multifactorial etiology related to excess nutrition intake, decreased caloric utilization, and genetic susceptibility, and possibly medications and certain disorders of metabolism, endocrine function, and mental illness.

Identifier: DOID:9970
Synonyms: obesity disorder
Parent terms: is a overnutrition; is a Overweight
Child terms with annotated genes: MEHMO syndrome (1); Wilson-Turner syndrome (1); Clark-Baraitser syndrome (1); Cohen syndrome (2); morbid obesity (26); Prader-Willi syndrome (4); Abdominal Obesity (26)
Evidence codes: IEA electronic annotation

Associated genes (329):
- 5-HT2B: implicated via orthology, IEA based on HTR2A (Hsa), HTR2C (Hsa); IEA based on HTR2A (Hsa)
- Ac3: implicated via orthology, IEA based on ADCY3 (Hsa)
- Acat1: implicated via orthology, IEA based on kat-1 (Cel)
- ACC (Acetyl-CoA carboxylase): marker via orthology, IEA based on Acacb (Rno)
- Acer: marker via orthology, IEA based on Ace (Rno) | implicated via orthology, IEA based on ACE (Hsa)
- ACOX1: marker via orthology, IEA based on Acox1 (Rno)
- Acox57D-d: marker via orthology, IEA based on Acox1 (Rno)
- Acox57D-p: marker via orthology, IEA based on Acox1 (Rno)
- AdamTS-A: implicated via orthology, IEA based on gon-1 (Cel)
- Adar: implicated via orthology, IEA based on Adarb1 (Rno)
- AdipoR: marker via orthology, IEA based on ADIPOR1 (Hsa), Adipor1 (Rno), Adipor2 (Rno); IEA based on Adipor2 (Rno)
- AdoR (Adenosine receptor): marker via orthology, IEA based on ADORA1 (Hsa)
- adp (adipose): implicated, CEA (adp<60>) PMID:12717455; CEA (adp<60>) PMID:17767906 | implicated via orthology, IEA based on adpr-1 (Cel)
- Ak1: marker via orthology, IEA based on AK1 (Hsa)
- AkhR: implicated, CEA (P{3'EP}bmm<1>|AkhR<1>) PMID:17488184; CEA (AkhR<1>|AkhR<2>) PMID:17488184; CEA (P{TRiP.HMC03228}unspecified) PMID:31061470; 5 more
- Akt: marker via orthology, IEA based on AKT2 (Hsa), Akt2 (Rno)
- Aldh: implicated via orthology, IEA based on alh-1 (Cel)
- AMPKalpha: implicated, CEA (P{TRiP.JF01951}unspecified) PMID:27193687
- Ance: implicated via orthology, IEA based on ACE (Hsa) | marker via orthology, IEA based on Ace (Rno)
- Ance-2: implicated via orthology, IEA based on ACE (Hsa)
- Ance-3: implicated via orthology, IEA based on ACE (Hsa)
- Ance-4: implicated via orthology, IEA based on ACE (Hsa)
- Ance-5: implicated via orthology, IEA based on ACE (Hsa)
- aPKC: implicated via orthology, IEA based on Prkci (Mmu)
- Appl: marker via orthology, IEA based on APP (Hsa)
- Argp: implicated via orthology, IEA based on ACP1 (Hsa)
- arm: implicated, CEA (P{TRiP.HMS01414}unspecified) PMID:24979807
- ARY: marker via orthology, IEA based on AKR1C1 (Hsa), AKR1C2 (Hsa)
- AstA-R1: implicated via orthology, IEA based on GALR1 (Hsa)
- AstA-R2: implicated via orthology, IEA based on GALR1 (Hsa)
- AstC-R2: marker via orthology, IEA based on Oprm1 (Rno) | implicated via orthology, IEA based on OPRM1 (Hsa), Oprm1 (Rno)
- ath: implicated via orthology, IEA based on let-355 (Cel)
- ATPsynbeta: implicated via orthology, IEA based on Atp5f1b (Rno)
- ATPsyndelta: implicated via orthology, IEA based on Atp5f1d (Rno)
- ATPsyngamma: marker via orthology, IEA based on ATP5F1C (Hsa)
- BBS1: implicated via orthology, IEA based on BBS1 (Hsa), Bbs1 (Mmu), bbs-1 (Cel)
- BBS4 (Bardet-Biedl syndrome 4): implicated via orthology, IEA based on Bbs4 (Mmu); IEA based on BBS4 (Hsa)
- bmm: implicated, CEA (P{3'EP}bmm<1>|AkhR<1>) PMID:17488184; CEA (P{3'EP}bmm<1>) PMID:17488184; CEA (P{3'EP}bmm<1>) PMID:32184397; 1 more | marker via orthology, IEA based on Pnpla3 (Rno)
- BNIP3: marker via orthology, IEA based on Bnip3 (Rno)
- btl (breathless): marker via orthology, IEA based on FGFR1 (Hsa), Fgfr1 (Rno)
- CAH1: marker via orthology, IEA based on Ca3 (Rno)
- CAH3: marker via orthology, IEA based on Ca3 (Rno)
- CalpA (Calpain-A): implicated, CEA (P{TRiP.JF03391}unspecified) PMID:34748544
- CCKLR-17D1: implicated via orthology, IEA based on CCKAR (Hsa), Cckar (Rno)
- CCKLR-17D3: implicated via orthology, IEA based on CCKAR (Hsa), Cckar (Rno)
- Cdk4: implicated via orthology, IEA based on CDK4 (Hsa)
- CG10116: marker via orthology, IEA based on LIPC (Hsa), LIPG (Hsa) | implicated via orthology, IEA based on Pnlip (Rno)
- CG10163: marker via orthology, IEA based on LIPC (Hsa), LIPG (Hsa), Lpl (Rno) | implicated via orthology, IEA based on Lpl (Rno)
- CG10738: implicated via orthology, IEA based on Gucy2c (Mmu)
- CG10863: marker via orthology, IEA based on AKR1C1 (Hsa), AKR1C2 (Hsa)
- CG11069: marker via orthology, IEA based on Abcg5 (Rno)
- CG11843: marker via orthology, IEA based on Cfd (Rno)
- CG13282: marker via orthology, IEA based on LIPC (Hsa), LIPG (Hsa), Lpl (Rno) | implicated via orthology, IEA based on Lpl (Rno)
- CG13284: implicated via orthology, IEA based on let-767 (Cel)
- CG14297: implicated via orthology, IEA based on ACP1 (Hsa)
- CG15537: marker via orthology, IEA based on Crhbp (Rno)
- CG16998: marker via orthology, IEA based on Cfd (Rno)
- CG17191: implicated via orthology, IEA based on Pnlip (Rno)
- CG17597: implicated via orthology, IEA based on daf-22 (Cel)
- CG17633: marker via orthology, IEA based on CPB2 (Hsa)
- CG17928: marker via orthology, IEA based on Fads1 (Rno)
- CG18258: implicated via orthology, IEA based on Lpl (Rno) | marker via orthology, IEA based on LIPC (Hsa), LIPG (Hsa), Lpl (Rno)
- CG18417: marker via orthology, IEA based on CPB2 (Hsa)
- CG18641: implicated via orthology, IEA based on Lpl (Rno) | marker via orthology, IEA based on LIPC (Hsa), LIPG (Hsa), Lpl (Rno)
- CG1924: marker via orthology, IEA based on CANX (Hsa)
- CG2915: marker via orthology, IEA based on CPB2 (Hsa)
- CG2930: implicated via orthology, IEA based on pept-1 (Cel)
- CG30414: marker via orthology, IEA based on Cfd (Rno)
- CG3108: marker via orthology, IEA based on CPB2 (Hsa)
- CG31121: implicated via orthology, IEA based on ABCG8 (Hsa)
- CG31661: marker via orthology, IEA based on REN (Hsa)
- CG31809: implicated via orthology, IEA based on let-767 (Cel)
- CG31810: implicated via orthology, IEA based on let-767 (Cel)
- CG31832 (uncharacterized protein): marker via orthology, IEA based on Fgg (Rno)
- CG31926: marker via orthology, IEA based on REN (Hsa)
- CG31928: marker via orthology, IEA based on REN (Hsa)
- CG32379: marker via orthology, IEA based on CPB2 (Hsa)
- CG33958: implicated via orthology, IEA based on Gucy2c (Mmu)
- CG34355 (uncharacterized protein): marker via orthology, IEA based on THBD (Hsa)
- CG34448: implicated via orthology, IEA based on Pnlip (Rno); IEA based on Lipc (Rno) | marker via orthology, IEA based on LIPC (Hsa), LIPG (Hsa)
- CG3961 (uncharacterized protein): marker via orthology, IEA based on ACSL1 (Hsa), Acsl1 (Rno)
- CG4017: marker via orthology, IEA based on CPB2 (Hsa)
- CG42264: marker via orthology, IEA based on CPB2 (Hsa)
- CG42637: implicated via orthology, IEA based on Gucy2c (Mmu)
- CG43336: marker via orthology, IEA based on Cfd (Rno)
- CG43366: implicated via orthology, IEA based on SERPINF1 (Hsa)
- CG4408: marker via orthology, IEA based on CPB2 (Hsa)
- CG4586: marker via orthology, IEA based on Acox1 (Rno)
- CG5162: implicated via orthology, IEA based on Lpl (Rno) | marker via orthology, IEA based on LIPC (Hsa), LIPG (Hsa), Lpl (Rno)
- CG5665: marker via orthology, IEA based on LIPC (Hsa), LIPG (Hsa), Lpl (Rno) | implicated via orthology, IEA based on Lpl (Rno)
- CG5966: implicated via orthology, IEA based on Pnlip (Rno)
- CG6012: implicated via orthology, IEA based on let-767 (Cel)
- CG6271: implicated via orthology, IEA based on Pnlip (Rno)
- CG6277: implicated via orthology, IEA based on Pnlip (Rno)
- CG6283: implicated via orthology, IEA based on Pnlip (Rno)
- CG6431: marker via orthology, IEA based on LIPC (Hsa), LIPG (Hsa), Lpl (Rno) | implicated via orthology, IEA based on Lpl (Rno)
- CG6847: implicated via orthology, IEA based on Pnlip (Rno)
- CG7140: marker via orthology, IEA based on G6pd (Rno)
- CG7900: implicated via orthology, IEA based on FAAH (Hsa)
- CG7910 (uncharacterized protein): implicated via orthology, IEA based on FAAH (Hsa)
- CG8539: marker via orthology, IEA based on CPB2 (Hsa)
- CG8560: marker via orthology, IEA based on CPB2 (Hsa)
- CG8562: marker via orthology, IEA based on CPB2 (Hsa)
- CG8563: marker via orthology, IEA based on CPB2 (Hsa)
- CG8916: implicated via orthology, IEA based on Gabra6 (Rno)
- CG9010: marker via orthology, IEA based on Gapdh (Rno)
- CG9436: marker via orthology, IEA based on AKR1C1 (Hsa), AKR1C2 (Hsa)
- CG9444: implicated via orthology, IEA based on pept-1 (Cel)
- CG9903 (uncharacterized protein): marker via orthology, IEA based on Slc10a1 (Rno)
- chico: implicated via orthology, IEA based on Irs1 (Rno)
- cnc (cap-n-collar): marker via orthology, IEA based on NFE2L2 (Hsa)
- Cnx14D: marker via orthology, IEA based on CANX (Hsa)
- Col4a1: marker via orthology, IEA based on Col4a1 (Rno)
- croc: implicated via orthology, IEA based on FOXC2 (Hsa)
- Cyp12a4: implicated via orthology, IEA based on CYP27B1 (Hsa)
- Cyp12a5: implicated via orthology, IEA based on CYP27B1 (Hsa)
- Cyp12b2: implicated via orthology, IEA based on CYP27B1 (Hsa)
- Cyp12c1: implicated via orthology, IEA based on CYP27B1 (Hsa)
- Cyp12d1-d (Cytochrome P450 12d1 distal): implicated via orthology, IEA based on CYP27B1 (Hsa)
- Cyp12d1-p: implicated via orthology, IEA based on CYP27B1 (Hsa)
- Cyp12e1: implicated via orthology, IEA based on CYP27B1 (Hsa)
- Cyp18a1: implicated via orthology, IEA based on CYP2R1 (Hsa)
- Cyp301a1: implicated via orthology, IEA based on CYP27B1 (Hsa)
- Cyp303a1: marker via orthology, IEA based on Cyp2b1 (Rno), Cyp2e1 (Rno)
- Cyp304a1: marker via orthology, IEA based on Cyp2b1 (Rno), Cyp2e1 (Rno)
- Cyp305a1: marker via orthology, IEA based on Cyp2b1 (Rno), Cyp2e1 (Rno)
- Cyp49a1: implicated via orthology, IEA based on CYP27B1 (Hsa)
- da: implicated via orthology, IEA based on hlh-2 (Cel)
- dap: marker via orthology, IEA based on Cdkn1b (Rno)
- DAT: implicated via orthology, IEA based on SLC6A3 (Hsa)
- Dh44-R1: implicated via orthology, IEA based on CRHR1 (Hsa)
- Dh44-R2 (Diuretic hormone 44 receptor 2): implicated via orthology, IEA based on CRHR1 (Hsa)
- Dhc98D: implicated, CEA (P{UAS-Dhc98D.RNAi.U}unspecified) PMID:30778226
- Dif: marker via orthology, IEA based on RELA (Hsa)
- dl: marker via orthology, IEA based on RELA (Hsa)
- dob: marker via orthology, IEA based on Pnpla3 (Rno)
- Dop1R1: marker via orthology, IEA based on Drd1 (Rno)
- Dop2R: implicated via orthology, IEA based on DRD2 (Hsa) | marker via orthology, IEA based on Drd2 (Rno)
- Drep1: implicated via orthology, IEA based on CIDEA (Hsa)
- Drep2: implicated via orthology, IEA based on CIDEA (Hsa)
- Drep3: implicated via orthology, IEA based on CIDEA (Hsa)
- ds: implicated, CEA (P{TRiP.HMS00759}unspecified) PMID:34748544
- Dsk: implicated, CEA (P{GD6123}unspecified) PMID:22969751
- EcR: marker via orthology, IEA based on Nr1h2 (Rno), Nr1h3 (Rno) | implicated via orthology, IEA based on NR1H2 (Hsa), NR1H3 (Hsa)
- eIF6: implicated via orthology, IEA based on eif-6 (Cel)
- ERR: implicated via orthology, IEA based on ESRRA (Hsa)
- Ets96B: implicated, CEA (P{TRiP.HMS00092}unspecified) PMID:27280443; CEA (P{TRiP.JF02226}unspecified) PMID:27280443
- fabp: marker via orthology, IEA based on FABP3 (Hsa)
- Fadd: marker via orthology, IEA based on Fadd (Rno)
- Fas3: implicated via orthology, IEA based on CADM2 (Hsa)
- FASN1: marker via orthology, IEA based on FASN (Hsa)
- FASN2: marker via orthology, IEA based on FASN (Hsa)
- FASN3: marker via orthology, IEA based on FASN (Hsa)
- Fatp1: marker via orthology, IEA based on SLC27A4 (Hsa)
- Fatp2: marker via orthology, IEA based on Slc27a1 (Rno)
- Fatp3: marker via orthology, IEA based on SLC27A4 (Hsa), Slc27a1 (Rno)
- fj: implicated, CEA (P{UAS-fj.RNAi.U}unspecified) PMID:34748544
- fliI: implicated, CEA (fliI<14>|fliI<3>) PMID:29890821
- for: marker via orthology, IEA based on Prkg1 (Rno)
- foxo: marker via orthology, IEA based on Foxo3 (Rno)
- ft: implicated, CEA (P{UAS-ft.RNAi.U}unspecified) PMID:34748544
- fw: marker via orthology, IEA based on SELP (Hsa)
- fzo: marker via orthology, IEA based on MFN2 (Hsa), Mfn2 (Rno)
- Galphaq: implicated, CEA (P{TRiP.JF02464}unspecified) PMID:24894355
- Galphas: implicated via orthology, IEA based on GNAS (Hsa)
- Gapdh1: marker via orthology, IEA based on Gapdh (Rno)
- Gapdh2: marker via orthology, IEA based on Gapdh (Rno)
- gbb: implicated, CEA (P{UAS-gbb.K}unspecified) PMID:27484164
- Gfat1: implicated via orthology, IEA based on GFPT1 (Hsa)
- Gfat2: implicated via orthology, IEA based on GFPT1 (Hsa)
- Ggamma1: implicated, CEA (P{GD13720}unspecified) PMID:24894355; CEA (P{TRiP.JF01954}unspecified) PMID:24894355
- Glut1: implicated via orthology, IEA based on SLC2A1 (Hsa)
- GlyT: implicated via orthology, IEA based on SLC6A14 (Hsa)
- Got2: marker via orthology, IEA based on Got2 (Rno)
- Grasp65: implicated, CEA (Grasp65<302>) PMID:32184397
- Gs1: implicated via orthology, IEA based on Glul (Rno)
- Gs2: implicated via orthology, IEA based on Glul (Rno)
- GstT1: marker via orthology, IEA based on Gstt1 (Rno)
- GstT2: marker via orthology, IEA based on Gstt1 (Rno)
- GstT3: marker via orthology, IEA based on Gstt1 (Rno)
- GstT4: marker via orthology, IEA based on Gstt1 (Rno)
- Gyc32E (Guanylyl cyclase at 32E): implicated via orthology, IEA based on Gucy2c (Mmu)
- Gyc76C: implicated via orthology, IEA based on Gucy2c (Mmu)
- HDAC4: marker via orthology, IEA based on HDAC4 (Hsa)
- HDAC6 (Histone deacetylase 6): implicated, CEA (HDAC6<KO>) PMID:28966044
- Hex-A: implicated via orthology, IEA based on Gck (Rno), HK1 (Hsa), HK2 (Hsa)
- Hex-C: implicated via orthology, IEA based on Hk1 (Rno); IEA based on Gck (Rno), HK1 (Hsa), HK2 (Hsa) | marker via orthology, IEA based on Hk2 (Rno)
- Hex-t1: marker via orthology, IEA based on Hk2 (Rno) | implicated via orthology, IEA based on Gck (Rno), HK2 (Hsa)
- Hex-t2: implicated via orthology, IEA based on Hk1 (Rno); IEA based on Gck (Rno), HK1 (Hsa), HK2 (Hsa) | marker via orthology, IEA based on Hk2 (Rno)
- HGTX: implicated, CEA (P{GD4098}unspecified) PMID:30710084; CEA (P{KK108220}unspecified) PMID:30710084
- Hmgs: marker via orthology, IEA based on Hmgcs1 (Rno)
- hop: marker via orthology, IEA based on JAK2 (Hsa), Jak2 (Rno) | implicated via orthology, IEA based on Tyk2 (Mmu)
- hpo: implicated, CEA (P{UAS-hpo.RNAi.U}unspecified) PMID:34748544
- Hsc70-1: implicated via orthology, IEA based on HSPA1B (Hsa)
- Hsl: marker via orthology, IEA based on Lipe (Rno)
- htl: marker via orthology, IEA based on FGFR1 (Hsa), Fgfr1 (Rno)
- ifc: implicated, CEA (P{UAS-ifc.RNAi.U}unspecified) PMID:24339790; CEA (P{A92}ifc<4>) PMID:24339790; CEA (P{A92}ifc<4>) PMID:31221967
- inaC: marker via orthology, IEA based on Prkcb (Rno)
- ind: marker via orthology, IEA based on PDX1 (Hsa)
- INPP5E: marker via orthology, IEA based on Inpp5e (Rno)
- InR: implicated via orthology, IEA based on INSR (Hsa) | marker via orthology, IEA based on Igf1r (Rno)
- Itpr: implicated, CEA (Itpr<ka1091>|Itpr<ug3>) PMID:23471909; CEA (P{NIG.1063R}unspecified) PMID:34748544
- Kdm3: implicated via orthology, IEA based on Kdm3a (Mmu)
- knk: marker via orthology, IEA based on THBD (Hsa)
- kto: implicated, CEA (P{TRiP.HMS01062}unspecified) PMID:24979807
- ktub: implicated via orthology, IEA based on TUB (Hsa), Tub (Mmu), tub-1 (Cel)
- Lar: marker via orthology, IEA based on PTPRF (Hsa), Ptprf (Rno)
- ldd (lipid droplet defective): marker via orthology, IEA based on Abca1 (Rno)
- lilli: implicated via orthology, IEA based on AFF4 (Hsa)
- Lkb1: marker via orthology, IEA based on Stk11 (Rno)
- Lpin: implicated via orthology, IEA based on lpin-1 (Cel)
- Lsd-1: implicated, CEA (Lsd1<1>|Lsd1<2>) PMID:21035762; CEA (Lsd1<1>) PMID:21035762; CEA (Df(3R)mbc-30|Lsd1<1>) PMID:21035762; 1 more
- Lsd-2: implicated, CEA (P{UAS-Lsd2.EYFP}unspecified) PMID:28966044; CEA (P{UAS-Lsd2.G}unspecified) PMID:12676093 | implicated via orthology, IEA based on PLIN1 (Hsa)
- Lst (Limostatin): implicated, CEA (Lst<1>) PMID:25651184; CEA (P{GD13891}unspecified) PMID:25651184
- Marf: marker via orthology, IEA based on MFN2 (Hsa), Mfn2 (Rno)
- mdy: implicated via orthology, IEA based on DGAT1 (Hsa)
- Mfe2: implicated via orthology, IEA based on dhs-28 (Cel), maoc-1 (Cel)
- mino: marker via orthology, IEA based on Gpam (Rno)
- Mondo (mondo): marker via orthology, IEA based on MLXIPL (Hsa)
- mt:ND1: implicated via orthology, IEA based on MT-ND1 (Hsa)
- mTor (mechanistic Target of rapamycin): marker via orthology, IEA based on Mtor (Rno)
- Mtp: implicated via orthology, IEA based on MTTP (Hsa)
- Myc (Myc): marker via orthology, IEA based on Myc (Rno)
- N: implicated via orthology, IEA based on glp-1 (Cel)
- nau: marker via orthology, IEA based on Myod1 (Rno), Myog (Rno)
- ND-B17: marker via orthology, IEA based on Ndufb6 (Rno)
- nec: implicated via orthology, IEA based on AGT (Hsa) | marker via orthology, IEA based on Serpinf1 (Rno)
- Nhe2: marker via orthology, IEA based on Slc9a3 (Rno)
- NLaz: implicated via orthology, IEA based on APOD (Hsa)
- Nos: marker via orthology, IEA based on NOS2 (Hsa), Nos1 (Rno), Nos3 (Rno)
- NPFR: implicated via orthology, IEA based on NPY5R (Hsa); IEA based on NPY5R (Hsa), Npy1r (Mmu) | marker via orthology, IEA based on Npy1r (Rno)
- nrv1: implicated via orthology, IEA based on Atp4b (Rno)
- nrv2: implicated via orthology, IEA based on Atp4b (Rno)
- nrv3: implicated via orthology, IEA based on Atp4b (Rno)
- Ns1: implicated via orthology, IEA based on nst-1 (Cel)
- Nt5b (5' nucleotidase B): implicated via orthology, IEA based on ntfc-1 (Cel)
- NUCB1: marker via orthology, IEA based on Nucb2 (Rno)
- Octalpha2R: implicated via orthology, IEA based on ADRA2B (Hsa)
- Octbeta1R: implicated via orthology, IEA based on ADRB3 (Hsa)
- Octbeta2R: implicated via orthology, IEA based on ADRB2 (Hsa), ADRB3 (Hsa)
- Octbeta3R: implicated via orthology, IEA based on ADRB2 (Hsa), ADRB3 (Hsa)
- pan (pangolin): implicated via orthology, IEA based on pop-1 (Cel)
- Past1: marker via orthology, IEA based on Ehd1 (Rno)
- Pdp: implicated via orthology, IEA based on PDP1 (Hsa)
- phtm: marker via orthology, IEA based on Cyp2b1 (Rno), Cyp2e1 (Rno)
- Pi3K21B: marker via orthology, IEA based on Pik3r1 (Rno)
- PK1-R: implicated, CEA (P{TRiP.JF02690}unspecified) PMID:25651184
- Pkc53E: marker via orthology, IEA based on Prkcb (Rno)
- Pkcdelta: marker via orthology, IEA based on Prkcd (Rno)
- Plc21C: implicated, CEA (P{GD11359}unspecified) PMID:24894355; CEA (P{TRiP.HMS00600}unspecified) PMID:24894355
- ple: implicated via orthology, IEA based on TH (Hsa)
- PlexB: implicated, CEA (P{UAS-PlexB.RNAi.U}unspecified) PMID:30778226
- pod1: implicated, CEA (P{TRiP.HMS02270}unspecified) PMID:25887538
- Polr1D: implicated via orthology, IEA based on rpac-19 (Cel)
- ppk22: marker via orthology, IEA based on Scnn1g (Rno)
- primo-1 (primo-1): implicated via orthology, IEA based on ACP1 (Hsa)
- primo-2: implicated via orthology, IEA based on ACP1 (Hsa)
- pros: implicated via orthology, IEA based on Prox1 (Mmu)
- puml: implicated, CEA (puml<1>) PMID:31164391
- Rab7: implicated via orthology, IEA based on rab-7 (Cel)
- Rbf2: marker via orthology, IEA based on RB1 (Hsa)
- Rho1: marker via orthology, IEA based on Rhoa (Rno)
- rl: marker via orthology, IEA based on MAPK1 (Hsa), MAPK3 (Hsa)
- Rpt5: implicated via orthology, IEA based on rpt-5 (Cel)
- ry: marker via orthology, IEA based on Xdh (Rno)
- S6k: marker via orthology, IEA based on Rps6kb1 (Rno)
- SCOT (Succinyl-CoA:3-ketoacid CoA transferase): marker via orthology, IEA based on Oxct1 (Rno)
- ScpX: implicated via orthology, IEA based on daf-22 (Cel)
- scramb1: implicated via orthology, IEA based on Plscr3 (Mmu)
- scramb2: implicated via orthology, IEA based on Plscr3 (Mmu)
- Sdc: marker via orthology, IEA based on Sdc1 (Rno)
- sdk (sidekick): implicated, CEA (P{TRiP.HMS00292}unspecified) PMID:34748544
- Sec16: implicated, CEA (P{TRiP.HMJ21252}unspecified) PMID:36676030
- sim: implicated via orthology, IEA based on SIM1 (Hsa), Sim1 (Mmu)
- sima: marker via orthology, IEA based on HIF1A (Hsa)
- Sirt1: marker via orthology, IEA based on Sirt1 (Rno)
- Sirt6: marker via orthology, IEA based on Sirt6 (Rno)
- Sk2 (Sphingosine kinase 2): implicated, CEA (P{SUPor-P}Sk2<KG05894>) PMID:24339790; CEA (P{SUPor-P}Sk2<KG05894>) PMID:31221967; CEA (P{TRiP.GL00034}unspecified) PMID:36810287; 2 more
- skd: implicated, CEA (P{TRiP.HMS01305}unspecified) PMID:24979807
- Snap24: implicated via orthology, IEA based on Snap25 (Mmu)
- Snap25: implicated via orthology, IEA based on Snap25 (Mmu)
- Snmp1: marker via orthology, IEA based on Cd36 (Rno)
- Snmp2 (Sensory neuron membrane protein 2): marker via orthology, IEA based on Cd36 (Rno)
- sNPF-R: implicated via orthology, IEA based on NPY2R (Hsa), Prlhr (Rno)
- spidey: implicated via orthology, IEA based on let-767 (Cel)
- Sply: implicated, CEA (P{UAS-Sply.RNAi.U}unspecified) PMID:24339790
- Spn27A: implicated via orthology, IEA based on AGT (Hsa) | marker via orthology, IEA based on Serpinf1 (Rno)
- Spn28B: implicated via orthology, IEA based on AGT (Hsa) | marker via orthology, IEA based on Serpinf1 (Rno)
- Spn28Da: marker via orthology, IEA based on Serpinf1 (Rno) | implicated via orthology, IEA based on AGT (Hsa)
- Spn28Db: implicated via orthology, IEA based on AGT (Hsa)
- Spn28Dc (Serpin 28Dc): implicated via orthology, IEA based on Serpina12 (Rno)
- Spn28F: implicated via orthology, IEA based on AGT (Hsa) | marker via orthology, IEA based on Serpinf1 (Rno)
- Spn31A: implicated via orthology, IEA based on AGT (Hsa), Serpina12 (Rno); IEA based on AGT (Hsa) | marker via orthology, IEA based on Serpinf1 (Rno)
- Spn38F: implicated via orthology, IEA based on AGT (Hsa) | marker via orthology, IEA based on Serpinf1 (Rno)
- Spn42Dc: marker via orthology, IEA based on Serpinf1 (Rno)
- Spn42Dd: marker via orthology, IEA based on Serpinf1 (Rno) | implicated via orthology, IEA based on AGT (Hsa)
- Spn43Aa (Serpin 43Aa): implicated via orthology, IEA based on AGT (Hsa) | marker via orthology, IEA based on Serpinf1 (Rno)
- Spn47C: implicated via orthology, IEA based on AGT (Hsa) | marker via orthology, IEA based on Serpinf1 (Rno)
- Spn53F: implicated via orthology, IEA based on AGT (Hsa); IEA based on AGT (Hsa), Serpina12 (Rno) | marker via orthology, IEA based on Serpinf1 (Rno)
- Spn55B: implicated via orthology, IEA based on AGT (Hsa) | marker via orthology, IEA based on Serpinf1 (Rno)
- Spn85F: implicated via orthology, IEA based on SERPINF1 (Hsa)
- Spn88Ea: implicated via orthology, IEA based on AGT (Hsa) | marker via orthology, IEA based on Serpinf1 (Rno)
- Spn88Eb (Serpin 88Eb): implicated via orthology, IEA based on AGT (Hsa), Serpina12 (Rno); IEA based on AGT (Hsa) | marker via orthology, IEA based on Serpinf1 (Rno)
- SREBP (Sterol regulatory element binding protein): marker via orthology, IEA based on Srebf1 (Rno), Srebf2 (Rno)
- srl: marker via orthology, IEA based on Ppargc1a (Rno) | implicated via orthology, IEA based on PPARGC1B (Hsa)
- sro: marker via orthology, IEA based on Hsd11b2 (Rno) | implicated via orthology, IEA based on HSD11B2 (Hsa)
- Stat92E: implicated via orthology, IEA based on Stat3 (Rno), Stat4 (Rno)
- Stim: implicated, CEA (P{GD16187}unspecified) PMID:31061470; CEA (P{UAS-Stim.RNAi.E}unspecified) PMID:31061470; CEA (P{UAS-Stim.RNAi.E}unspecified) PMID:24894355
- tai: implicated via orthology, IEA based on NCOA3 (Hsa), Ncoa1 (Mmu)
- tau: implicated via orthology, IEA based on Mapt (Rno)
- TBC1D5: implicated via orthology, IEA based on rbg-3 (Cel)
- Tehao (tehao): implicated via orthology, IEA based on Tlr4 (Rno)
- TFAM: marker via orthology, IEA based on TFAM (Hsa), Tfam (Rno)
- THADA: implicated, CEA (THADA<KO1>) PMID:28399403
- Timp: marker via orthology, IEA based on TIMP1 (Hsa)
- Tip60: implicated via orthology, IEA based on mys-1 (Cel)
- Tl: implicated via orthology, IEA based on Tlr4 (Rno)
- Tmem18: implicated, CEA (P{GD4536}unspecified) PMID:27029472 | implicated via orthology, IEA based on TMEM18 (Hsa) | marker via orthology, IEA based on Tmem18 (Rno)
- Tollo: implicated via orthology, IEA based on Tlr4 (Rno)
- TrpRS-m: implicated via orthology, IEA based on prx-10 (Cel)
- Tsf2: marker via orthology, IEA based on Tf (Rno)
- Tsp: marker via orthology, IEA based on THBS1 (Hsa)
- Vhl: marker via orthology, IEA based on VHL (Hsa)
- wg: implicated, CEA (P{TRiP.HMS00844}unspecified) PMID:24979807; CEA (P{TRiP.HMS00794}unspecified) PMID:24979807
- whd: marker via orthology, IEA based on Cpt1a (Rno)
- Wnt10 (Wnt oncogene analog 10): implicated via orthology, IEA based on WNT10B (Hsa)
- yin: implicated via orthology, IEA based on pept-1 (Cel)
- zfh2: implicated via orthology, IEA based on zfh-2 (Cel)
- Zw: marker via orthology, IEA based on G6pd (Rno)

Further genes annotated to more specific terms (36):
- AcCoAS (Acetyl Coenzyme A synthase)
- CG10077 (uncharacterized protein)
- CG10345 (uncharacterized protein)
- CG11964 (uncharacterized protein)
- CG2736 (uncharacterized protein)
- CG31741 (uncharacterized protein)
- CG32075 (uncharacterized protein)
- CG3829 (uncharacterized protein)
- CG7227 (uncharacterized protein)
- CG7882 (uncharacterized protein)
- crq (croquemort)
- ctrip (circadian trip)
- Cyfip (Cytoplasmic FMR1 interacting protein)
- dsb (debris buster)
- eIF2γ
- emp (epithelial membrane protein)
- Hmgcr (HMG Coenzyme A reductase)
- LpR1 (Lipophorin receptor 1)
- LpR2 (Lipophorin receptor 2)
- MAGE (MAGE)
- mahe (maheshvara)
- mnb (minibrain)
- ninaD (neither inactivation nor afterpotential D)
- pes (peste)
- Rm62 (Rm62)
- santa-maria (scavenger receptor acting in neural tissue and majority of rhodopsin is absent)
- SERCA (Sarco/endoplasmic reticulum Ca(2+)-ATPase)
- SmB (Small ribonucleoprotein particle protein SmB)
- sut1 (sugar transporter 1)
- sut2 (sugar transporter 2)
- sut3 (sugar transporter 3)
- TP53INP (Tumor protein p53 inducible nuclear protein)
- upd1 (unpaired 1)
- upd2 (unpaired 2)
- Vps13 (Vacuolar protein sorting 13)
- Vps13B (Vacuolar protein sorting 13B)
